microRNA set: cellular response to lectin (GO:1990858)
Species: Mus musculus
Database: miEAA, GO Annotations indirect mature

microRNAs (1):
mmu-miR-124-3p
